# PMC8369408-NIHMS1727018-supplement-5.xlsx-BRAF Shortening 10kbTSS-BRAF BRAF

Organism: Homo sapiens
Source: Enrichr library Rummagene kinases
Set type: gene sets mined from supplementary tables of open-access papers
Resource: https://rummagene.com/

Genes (409):
ACTB, ACTG1, ADCY9, ADM, AGAP3, AGER, AGPAT1, ALDOA, AMDHD2, ANKRD13B, ANKRD23, ANKRD28, ANKRD39, ANXA5, APH1A, APOLD1, ARID1A, ARID1B, ARMC9, ARMH4, ASAH1, ASIC3, ATM, ATP10A, ATP1A1,
ATP5F1B, ATP6V0C, ATP6V1A, BACE2, BAZ2A, BCL6, BCL9L, BHLHE41, BICDL2, BMP4, BMPR2, BRD2, BRI3, BTBD18, C3, CA14, CABLES1, CARS2, CCDC106, CCDC85B, CCND1, CD151, CD44, CD63, CD81,
CDC25B, CDC42EP3, CDK2, CDK5, CDKN1B, CDKN2C, CENPB, CERT1, CHD4, CIRBP, CITED1, CKS2, CLCN7, CLIC1, CNTROB, COPS5, CRAMP1, CSPP1, CTDNEP1, CTNNB1, CTNND1, CYB561A3, CYB561D2, CYGB, DALRD3,
DAO, DDAH2, DGKA, DHX16, DMPK, DNAJC14, DUSP6, DVL2, EEF1A1, EEF1A1P5, EEF2, EGFL8, EGLN1, ELP5, ENO3, ERF, ETS1, EZR, FAF1, FASTK, FDFT1, FDPS, FEM1B, FLAD1, FLRT2,
FMC1, FMC1-LUC7L2, FMN1, FOSL1, FOXH1, FRMD8, FRMD8P1, FZR1, GABARAP, GANC, GCAT, GCNT2, GIT1, GLMP, GPAT4, GPR108, GPR137B, GPR143, GSK3A, GTF2H1, H1-0, H2AC4, H2AC7, H2AC8, H2BC13,
H3C13, H3C14, H3C15, H3C2, HAUS8, HCFC1, HDGF, HES1, HEXIM2, HLA-DMA, HMG20B, HNRNPH1, HNRNPL, HNRNPUL1, HOOK2, HOXB6, HOXB7, HOXB8, HOXC10, HOXC4, HOXC6, HOXC8, HOXC9, HPS5, HSP90AA1,
HSP90AA4P, ID2, IFT140, IFT80, IMP3, IMPDH2, ING1, INPP4B, INTS11, IRF4, ITPKB, JMJD6, JUNB, KAT2B, KCNAB2, KCNAB3, KCTD1, KIAA0930, KIF22, KIFC2, KIT, KLF13, KLF6, KLF9, KLHL28,
KMT2D, KMT2E, LAG3, LENEP, LGALS3, LMNA, LMO4, LONRF1, LYST, LZTS1, LZTS2, MAF, MAFG, MAP3K12, MAPK8IP3, MARCKS, MAZ, MBLAC2, MCF2L, MEIS1, MESD, METTL23, MFSD11, MFSD12, MGME1,
MID1IP1, MITF, MKLN1, MLF2, MLPH, MMP19, MNT, MRPL24, MRPL43, MRPL44, MSH5, MSMO1, MVP, MYL12A, MYL12B, MYO10, MYO1D, MYO5A, MYO9B, NAA50, NDUFAF3, NEK8, NHSL1, NPAT, NPFF,
NPRL2, NR2F1, NR2F2, NR3C1, NSG1, NTN3, OCA2, ORMDL2, OSBPL9, PAGR1, PARP10, PAX3, PBX2, PCDH10, PCGF1, PCGF2, PCNX3, PDE10A, PFKFB2, PFN1, PHF23, PHLDA1, PHLPP1, PIK3R4, PIM3,
PIP4K2A, PLEKHG2, PLXNC1, PMEL, POLK, POLR2F, POLR2L, POLR3G, PPP1R37, PPP1R42, PPP4C, PPT2, PRCC, PRCD, PRDX2, PRKD3, PROCA1, PRRT1, PRRT2, PSMB3, PSMD11, PTCH1, PTGES3, PTGR3, PTMA,
PTMS, PTTG1IP, PYCR1, QRICH1, RAB26, RAB27A, RAB32, RAB34, RAB38, RAB5B, RAB5C, RACK1, RAP2B, RASSF1, RASSF3, RCAN1, RDH5, REXO1, RGS20, RNF167, RNF224, RNF5, RNH1, RPL23A, RPL28,
RPL3, RPL38, RPP25, RPS19BP1, RRAS, RSRC2, SAFB, SAFB2, SARNP, SBF2, SBNO2, SCAF1, SCAMP5, SCD, SDCBP, SECISBP2, SEMA4C, SEMA6A, SHC4, SIN3A, SIRPA, SIRT7, SIX5, SLC18B1, SLC19A2,
SLC1A4, SLC25A11, SLC25A45, SLC34A3, SLC4A2, SLCO4A1, SMC4, SMG5, SNX33, SNX5, SOCS6, SORT1, SOX4, SPAG7, SPHK2, SPRED1, SQSTM1, SRSF2, SSH1, SSPN, ST3GAL4, ST3GAL6, ST6GALNAC2, STAM, STIM2,
STPG3, STRN4, TARBP2, TBC1D16, TBC1D24, TBC1D7, TBX2, TEDC2, TFAP2A, TFIP11, TLCD1, TLCD5, TLX2, TMEM138, TMEM190, TMEM238, TMEM79, TMEM87A, TMUB1, TOGARAM1, TPCN2, TRAF7, TRAPPC1, TRIM41, TRIM8,
TRIP10, TSC22D2, TSHZ1, TSPAN14, TSPAN4, TTYH2, TTYH3, TUBB4B, TUSC2, U2AF2, UBC, UBL3, UBTF, UGCG, UPK2, VAC14, VCPIP1, VIM, VPS37B, WDR37, WDR6, XPO7, YOD1, ZBTB24, ZC3H12C,
ZC3H13, ZEB2, ZFP36, ZFP36L1, ZFP36L2, ZMYND10, ZNF536, ZNF580, ZNFX1

Study: PMC8369408
